Set: Stereocilium
Species: Homo sapiens
Database: Harmonizome dataset COMPARTMENTS Curated Protein Localization Evidence Scores 2025
Description: An actin-based protrusion from the apical surface of auditory and vestibular hair cells. Bundles of stereocilia act as mechanosensory organelles. (Gene Ontology, GO_0032420)
Link: http://amigo.geneontology.org/amigo/term/GO:0032420
Set type: cellular component
Association: protein-cellular component associations by integrating evidence from manual literature curation
Measurement: association by literature curation

Genes (40):
- CIB2 (calcium and integrin binding family member 2)
- STRC (stereocilin)
- TMC2 (transmembrane channel like 2)
- STX4 (syntaxin 4)
- EPS8 (EGFR pathway substrate 8, signaling adaptor)
- ESPN (espin)
- KPTN (kaptin, actin binding protein)
- HOMER2 (homer scaffold protein 2)
- EPS8L2 (EPS8 signaling adaptor L2)
- ANKRD24 (ankyrin repeat domain 24)
- MYO3A (myosin IIIA)
- MYO7A (myosin VIIA)
- TPRN (taperin)
- GRXCR1 (glutaredoxin and cysteine rich domain containing 1)
- PTPRQ (protein tyrosine phosphatase receptor type Q)
- RDX (radixin)
- RIPOR2 (RHO family interacting cell polarization regulator 2)
- TMC1 (transmembrane channel like 1)
- TSPEAR (thrombospondin type laminin G domain and EAR repeats)
- RHOC (ras homolog family member C)
- ESPNL (espin like)
- LOXHD1 (lipoxygenase homology PLAT domains 1)
- FCHSD2 (FCH and double SH3 domains 2)
- MORN4 (MORN repeat containing 4)
- MYO3B (myosin IIIB)
- CEACAM16 (CEA cell adhesion molecule 16, tectorial membrane component)
- WHRN (whirlin)
- CDC14A (cell division cycle 14A)
- PIEZO1 (piezo type mechanosensitive ion channel component 1 (Er blood group))
- PIEZO2 (piezo type mechanosensitive ion channel component 2)
- PLS1 (plastin 1)
- CDH23 (cadherin related 23)
- USH1C (USH1 protein network component harmonin)
- GRXCR2 (glutaredoxin and cysteine rich domain containing 2)
- PCDH15 (protocadherin related 15)
- DOCK4 (dedicator of cytokinesis 4)
- PDZD7 (PDZ domain containing 7)
- ADGRV1 (adhesion G protein-coupled receptor V1)
- USH2A (usherin)
- TWF2 (twinfilin actin binding protein 2)
